Regulator: PIAS3 (protein inhibitor of activated STAT 3)
Species: Homo sapiens
Database: RegNetwork

Targets (36):
AR, ATF1, ATF7IP, CDKN2B, EP300, ESR1, ESR2, GEMIN4, GFI1, HABP4, HDAC1, HMGA2, MAX, MITF, MUC1, MYC, NCOA2, NR3C2, OPN1LW, PGR, PRPF40A, RELA, SERBP1, SKIL, SMAD2,
SMAD3, SMAD4, STAT1, STAT2, STAT3, STAT4, STAT5A, STAT5B, STAT6, TBP, ZFHX3
